endoplasmic reticulum-Golgi intermediate compartment
Aspergillus nidulans FGSC A4, Gene Ontology annotations

A complex system of membrane-bounded compartments located between endoplasmic reticulum (ER) and the Golgi complex, with a distinctive membrane protein composition; involved in ER-to-Golgi and Golgi-to-ER transport.

Identifier: GO:0005793
Synonyms: EGTC; endoplasmic reticulum-Golgi transport container; ER-Golgi intermediate compartment; ER-Golgi transport container; ERGIC; pre-Golgi intermediate compartment
Parent terms: is a intracellular membrane-bounded organelle; part of cytoplasm
Child terms with annotated genes: endoplasmic reticulum-Golgi intermediate compartment membrane (4); TRAPPI protein complex (1)
Aspect: cellular component
Evidence codes: IBA biological aspect of ancestor; IEA electronic annotation

Genes annotated directly (2):
- ANIA_06628 (protein transporter YIF1): is active in, IBA | located in, IEA
- ANIA_00131 (nucleobindin SSP120): is active in, IBA; IEA

Genes annotated directly: is active in, IBA (10):
ANIA_01117, ANIA_01154, ANIA_03948, ANIA_04446, ANIA_04547, ANIA_05915, ANIA_06307, ANIA_07302, ANIA_08194, erv25

Further genes annotated to more specific terms (5):
- ANIA_02738 (retrograde cargo receptor ERV46)
- ANIA_02757 (SMP domain-containing protein)
- ANIA_06825 (TRAPP subunit TRS31)
- ANIA_07679 (endoplasmic reticulum-Golgi intermediate compartment family protein)
- vma21
